Transcription factor: IRX2 (iroquois homeobox 2)
Species: Homo sapiens
Database: ChEA3 tissue library, skin
Content: genes co-expressed with the factor in samples of this tissue

Co-expressed genes (300):
KIR3DP1, GU182360.3, GU182355.5, HS6ST3, IRX2-DT, AMMECR1LP1, RPL13AP, RP4-576H24.5, CXADRP1, FAM90A16, UGT1A7, ADGRF5, ASIC5, FEZ1, RTN4RL2, KCNG2, AC009299.5, GU182352.4, OR2W3, USP17L17, SLC39A8, SPANXB1, SIRPD, TLL1, ELFN2,
RTN1, VIPR1, AC090958.5, H2AX, ZSCAN31, RIPK4, SIPA1L2, SMOC1, EREG, MAGEA2B, TMEM132A, F8A2, THAP12P4, TMEM100, F2R, AKR1B1, KLRC2, KLRC4, NOTUM, PID1, AC005102.1, SPPL2C, CDK5R2, BASP1P1, TNFRSF11A,
CMIP, CEBPB, KLRC3, DLG5, VANGL2, GABRG2, ELAVL4, ABCG2, TRPA1, DDX43P3, XKR3, NHLH1, TUFT1, SUN5, GRHL2, CXXC4, HOOK1, CDCP1, FAM231C, MCCD1P1, IMPDH1P4, AUTS2, PERP, PPP1R14C, KLF5,
IRF2BPL, NECTIN4, PROM2, OTUD1, NHLH2, ARHGEF35, ZNF711, SLC31A2, GLTP, EPB41L3, HNRNPA0, BTBD16, TAF4, KIF21A, PHYHIPL, SP6, GGT4P, DLL1, NMNAT3, CSTA, WWC1, XG, GRIP1, MYO6, BCL11B,
OTUD7A, LRATD1, C3, ID4, H3-3A, NAB1, HPCAL1, LRRC1, INSM1, MYRFL, CTNNBIP1, NEBL, RAB10, LDLRAD3, PARD6G, MAL2, STK24, SOX21, SH3RF2, PCDHB4, GCH1, SLC28A3, NMU, DEFB1, YTHDC1,
TUSC1, IFNLR1, SRSF2, PLEKHF2, NPTN, PRRG4, ITM2B, NEXMIF, UNC5CL, ABLIM2, FOXQ1, RPS20, PPP4R3A, CD9, CPE, LGALSL, TET3, CLDN8, PDCD4, COL4A6, ABHD17C, CAPNS2, TSPAN13, GTF2IP1, YTHDF1,
IL18, SPRY1, FOSL2, HOMER2, RAB6A, XK, REEP1, TMEM74, PIK3C2B, CNOT6, BPIFC, CYYR1, RMND5A, PANK1, GATM, SULT1E1, SORD, MAFB, NPNT, CDC50B, SLAIN2, AQP3, NPY1R, LPAR5, SHTN1,
CLCN4, CA12, YBX3, B4GALNT1, AXIN2, ARL6IP6, SEZ6L, AADACL2, GOLPH3, RNF149, EPPK1, HIPK1, MPZL3, TMPRSS11GP, RAB14, TP73, CSRNP3, RP11-569G9.7, MRFAP1L1, CLDN1, ZNF273, RNF11, PTMA, CCDC152, FBRSL1,
SH3BP2, BTC, SDR16C5, RIMBP2, RAB3D, MOB1AP2, ABLIM1, ADRB2, SLC49A4, KDM2B, GATA3, AC013269.5, ELOVL7, MIR1199, NAP1L2, NCCRP1, SPTSSA, SLC22A3, FBXW7, MKRN1, FGFR2, EGR3, ANKRD22, KRT77, GALNT1,
CYP2C18, ZBTB7A, LSM14A, RAB3IP, RTN3, HNRNPA1P33, SOST, P2RY1, CTC-490E21.12, ENDOU, ADTRP, EPB41L4B, FAM135A, UGT1A8, AC025335.1, MAF, CLINT1, SIPA1L3, UNCX, RP11-35D5.4, IL20RA, RAB4A, AFDN, FSCN1, LRIT2,
SIAH1, ASXL3, CH507-9B2.9, PCMTD1, GLCCI1, ANO1, L3MBTL4, PPM1L, RPL22, ZBTB18, MCTP2, AC109829.1, MST1L, RBFOX1, CELSR2, CDX4, SLC22A5, B4GALNT3, TAAR3P, GPBP1L1, AFTPH, MPP7, FAM25BP, SACK1C, GID8,
BCL6, NKX2-5, NDFIP2, IQANK1, CD1A, GNAI1, KCTD1, TINCR, HAL, CPEB3, CDKN2B, TPRG1, TIAM1, PRSS16, ADGRA3, CHODL, PLEKHA1, ARGLU1, GIPC2, SERPINB13, PHF10, CLDN16, HEXIM1, HNRNPK, ATOH1
